Organism: Xenopus tropicalis
Source: Gene Ontology annotations
Aspect: biological process
Further genes annotated only to more specific terms: 750
Evidence codes: IBA biological aspect of ancestor; IEA electronic annotation; ISS sequence or structural similarity

Genes annotated directly (1):
- cer1 (cerberus 1, DAN family BMP antagonist): acts upstream of or within, ISS

Genes annotated directly: acts upstream of or within, IEA (81):
adcyap1r1, adgrb1, adgrb2, adgrb3, adgrd1, adgrd2, adgre1.2, adgre5, adgrf1, adgrf3, adgrf4, adgrf5, adgrg1, adgrg2, adgrg4, adgrg6, adgrl1, adgrl2, adgrl3, adgrl4, adgrv1, appl2, calcr, calcrl, cbl,
cblb, cblc, cd247, celsr1, celsr2, celsr3, crhr1, crhr1.2, flt3, fzd1, fzd10, fzd2, fzd3, fzd4, fzd5, fzd6, fzd7, fzd8, fzd9, gcgr, gipr, glp1r, glp2r, gpr143, gpr157,
gria1, gria2, gria3, gria4, itgb2, itgb8, LOC100487239, LOC100492996, LOC100497621, LOC101730220, LOC101731041, LOC105945164, LOC116408821, LOC116411002, LOC116411093, map2k4, mlkl, notch3, ntrk1, ntrk2, pdgfrb, plxna2, plxna4, pth1r, pth2r,
sctr, smo, spg21, stat5b, vipr1, vipr2

Genes annotated directly: acts upstream of or within, IEA | involved in, IBA (4):
cd3g adgra2 adgra1 adgra3

Genes annotated directly: involved in, IBA (66):
LOC100488970, LOC100494460, il1r1, LOC116406859, prl, prl.2, LOC100497613, gpha2, LOC116406858, LOC101731191, tnfsf10, tnfsf10l, il1rapl2, LOC100490516, LOC100495229, LOC100497196, cd80, pappa2, tnfsf15, LOC105945518, fcrl3, LOC100490649, cd86, LOC100498019, il1rapl1,
gas6, tnfsf14, il18r1, LOC116406732, il1r2, pecam1, pappa, mapk1, lta, LOC100490686, ltb, LOC100489320, pdcd1lg2, LOC100496508, fcgr1, LOC105948225, LOC100490989, LOC101732815, traf3, tnf, fcrlb, LOC100493237, LOC100496873, hhla2, sigirr,
LOC100491382, LOC116406853, LOC108648322, cd3e, cd40lg, traf4, LOC100496351, LOC108648274, p2rx7, LOC100494132, traf5, p2rx7.2, tnfsf11, LOC100493956, fcrl4, XB5960289

GO term: cell surface receptor signaling pathway
The series of molecular signals initiated by an extracellular ligand binding to a receptor located on the cell surface. The pathway ends with regulation of a downstream cellular process, e.g. transcription.
Identifier: GO:0007166
Synonyms: cell surface receptor linked signal transduction; cell surface receptor linked signaling pathway; cell surface receptor linked signalling pathway
Parent terms: is a signal transduction
Child terms with annotated genes: immune response-regulating cell surface receptor signaling pathway (110); enzyme-linked receptor protein signaling pathway (319); glutamate receptor signaling pathway (16); Notch signaling pathway (49); smoothened signaling pathway (26); integrin-mediated signaling pathway (42); Toll signaling pathway (2); Wnt signaling pathway (74); cytokine-mediated signaling pathway (98); CD40 signaling pathway (2); lipopolysaccharide-mediated signaling pathway (1); Roundabout signaling pathway (1); purinergic nucleotide receptor signaling pathway (8); Fas signaling pathway (1); netrin-activated signaling pathway (4); reelin-mediated signaling pathway (1); collagen-activated signaling pathway (1); neurotrophin signaling pathway (9); adenylate cyclase-activating G protein-coupled bile acid receptor signaling pathway (1); cell surface receptor signaling pathway involved in heart development (2); semaphorin-plexin signaling pathway (27); extrinsic apoptotic signaling pathway (14); cell surface receptor signaling pathway via STAT (19); chemical synaptic transmission, postsynaptic (8); Norrin signaling pathway (1)
